# FOXP1 21924763 ChIP-Seq HESCs Human (part 1 of 2)

Organism: Homo sapiens
Source: Enrichr library ChEA 2022
Set type: target genes near binding peaks of a transcription factor in ChIP experiments
Resource: https://maayanlab.cloud/chea3/

Genes (3273):
A2ML1, AAAS, AADAT, AARSD1, AASDH, ABCA3, ABCA5, ABCA7, ABCB10, ABCB4, ABCB6, ABCB9, ABCE1, ABCF1, ABCF2, ABCF3, ABHD11, ABHD12, ABHD13, ABHD14A, ABHD14B, ABHD16A, ABHD8, ABLIM2, ABLIM3,
ABR, ABT1, ABTB2, ACAA1, ACAD8, ACADSB, ACAP1, ACBD4, ACER2, ACLY, ACO1, ACOT13, ACOT2, ACOT6, ACOT7, ACOX3, ACSS2, ACTB, ACTL6B, ACTN4, ACTR1A, ACTR3, ACVR1B, ACY1, ADAM15,
ADAM17, ADAM23, ADAM9, ADAMTS1, ADAP2, ADAT2, ADAT3, ADCK5, ADD1, ADD2, ADHFE1, ADI1, ADK, ADM, ADNP, ADORA1, ADPGK, ADRA1A, ADRA1D, ADRA2A, ADRM1, AFTPH, AGER, AGPAT1, AGPAT3,
AGTPBP1, AHCTF1, AHCY, AHCYL1, AHDC1, AHNAK, AHSP, AIDA, AIFM2, AIPL1, AIRE, AK3, AKAP1, AKAP5, AKAP8L, AKIRIN1, AKR1B15, AKR7A2, AKT1S1, AKT3, ALCAM, ALDH16A1, ALDH3A1, ALDH3B1, ALDH4A1,
ALG13, ALG14, ALG3, ALG5, ALG6, ALG8, ALKBH3, ALKBH4, ALKBH5, ALLC, ALOX12B, ALOXE3, ALPL, AMFR, AMH, AMIGO1, AMOTL1, AMOTL2, ANAPC10, ANAPC13, ANAPC16, ANAPC2, ANAPC4, ANGPTL5, ANKAR,
ANKK1, ANKLE1, ANKRA2, ANKRD10, ANKRD13B, ANKRD23, ANKRD34A, ANKRD35, ANKRD36, ANKRD39, ANKRD46, ANKRD53, ANKRD6, ANKRD9, ANXA11, ANXA9, AP1AR, AP1G2, AP1M2, AP2A1, AP2M1, AP3B1, AP3M2, AP4M1, AP4S1,
APBA1, APBB3, APC2, API5, APLF, APLNR, APLP1, APOA1, APOA4, APOBR, APOC3, APOL1, APOL2, APOO, APP, APPL2, AQP2, AQP5, AQP6, AQR, ARF1, ARF6, ARFGAP3, ARFGEF2, ARFIP1,
ARHGAP1, ARHGAP26, ARHGAP4, ARHGAP9, ARHGEF1, ARHGEF11, ARHGEF12, ARHGEF15, ARHGEF16, ARHGEF17, ARHGEF35, ARHGEF5, ARID3B, ARIH1, ARL2BP, ARL3, ARL4A, ARL6IP4, ARL6IP5, ARMC1, ARMC2, ARMC5, ARPC1A, ARPC3, ARPC4,
ARPC4-TTLL3, ARRB1, ARRDC2, ARRDC3, ARTN, ARX, ASAH1, ASB10, ASB8, ASCC1, ASCL2, ASCL4, ASF1A, ASF1B, ASGR1, ASGR2, ASMTL, ASNS, ASNSD1, ASPDH, ASPG, ASPH, ASPHD1, ASPSCR1, ASXL1,
ASXL2, ATAD2, ATAD2B, ATF3, ATF4, ATF6B, ATG16L1, ATG16L2, ATG2B, ATG4B, ATL3, ATMIN, ATN1, ATOX1, ATP12A, ATP13A1, ATP1A2, ATP2A1, ATP6V0B, ATP6V1A, ATP6V1C1, ATP6V1D, ATP6V1E1, ATP6V1G2, ATP8B3,
ATPAF2, ATR, ATRIP, ATXN7L2, ATXN7L3, AUH, AUP1, AURKB, AUTS2, AXIN2, B3GALNT2, B3GAT2, B3GNT6, B3GNT9, B4GALT2, B4GALT5, B4GALT7, BABAM1, BACE1, BACH2, BAD, BAMBI, BANF1, BANP, BARHL1,
BARHL2, BARX2, BAZ2A, BBC3, BBIP1, BBS4, BBS9, BCAN, BCAS4, BCKDHA, BCKDK, BCL10, BCL11A, BCL11B, BCL2L11, BCL2L12, BCL2L13, BCL2L2, BCL2L2-PABPN1, BCL6, BCL9L, BCLAF1, BECN1, BEST4, BET1L,
BFAR, BFSP1, BFSP2, BGLAP, BHLHE40, BIK, BIRC2, BIRC6, BIRC7, BMF, BMP2K, BOLA2, BOLA2B, BOLA3, BPTF, BRD3, BRF1, BRI3, BRI3BP, BRIX1, BRMS1, BROX, BSCL2, BSG, BSN,
BSPRY, BTAF1, BTBD18, BTBD19, BTBD7, BTG1, C1QBP, C1QTNF5, C1QTNF6, C2CD4A, C3AR1, CA11, CA5A, CA7, CA9, CAB39, CAB39L, CABP1, CACNA1B, CACNA1C, CACNA1G, CACNA1S, CACNG3, CADM1, CADM3,
CALB2, CALCOCO1, CALM1, CALM2, CALML6, CAMK2N2, CAMKK2, CAMLG, CAPN12, CAPN14, CAPNS1, CAPRIN1, CAPRIN2, CARD10, CARD9, CARM1, CARS2, CASKIN2, CASP3, CASP8AP2, CASP9, CATSPERG, CAV3, CBLL1, CBLN3,
CBR4, CBX2, CBX6, CBX7, CBX8, CC2D1A, CC2D1B, CCBE1, CCDC102A, CCDC106, CCDC107, CCDC116, CCDC117, CCDC14, CCDC157, CCDC159, CCDC17, CCDC24, CCDC28A, CCDC51, CCDC78, CCDC85B, CCDC86, CCDC9, CCDC92,
CCDC97, CCNB1IP1, CCND1, CCNG2, CCNI, CCNK, CCNL1, CCPG1, CCR10, CCT3, CCT6A, CCT8, CD151, CD19, CD248, CD300LD, CD52, CD68, CD79A, CDC14A, CDC25B, CDC37, CDC37L1, CDC42BPB, CDC42EP2,
CDC42EP4, CDC42SE1, CDC42SE2, CDC50A, CDC73, CDCA3, CDCA5, CDH15, CDH2, CDH24, CDHR2, CDIPT, CDK11A, CDK11B, CDK3, CDK7, CDK8, CDK9, CDKN1C, CDKN2D, CDS2, CDX2, CEACAM16, CEACAM19, CEBPA,
CEBPB, CEBPE, CELA1, CELF1, CELSR2, CELSR3, CEND1, CENPA, CENPB, CENPM, CENPT, CENPV, CEP120, CEP135, CEP164, CEP170, CEP250, CEP290, CEP350, CEP63, CETN1, CETP, CFAP184, CFB, CFD,
CFDP1, CFHR3, CFI, CFL1, CGRRF1, CHAC1, CHCHD1, CHCHD3, CHD1, CHD1L, CHD2, CHD4, CHD7, CHD9, CHIC2, CHMP1B, CHMP2A, CHMP4A, CHMP4B, CHMP6, CHMP7, CHPF, CHPF2, CHRD, CHRDL2,
CHRFAM7A, CHRNA1, CHRNA2, CHRNB1, CHRNG, CHST11, CHTF8, CHTOP, CIB2, CILP2, CIMAP1A, CIMIP2A, CIRBP, CISD3, CISH, CITED2, CKAP2, CKAP5, CKMT1A, CKS2, CLCN2, CLCN3, CLCN6, CLCNKA, CLCNKB,
CLDN1, CLDN2, CLDN6, CLDN9, CLEC11A, CLEC16A, CLEC18B, CLEC18C, CLEC3B, CLIC1, CLIC4, CLIP2, CLK2, CLK3, CLN3, CLN5, CLP1, CLPS, CLRN2, CLSTN1, CLTB, CLTC, CLU, CLUL1, CMC1,
CNBP, CNGA3, CNIH2, CNKSR2, CNKSR3, CNN2, CNNM2, CNOT10, CNOT3, CNOT8, CNPY4, CNST, CNTFR, CNTNAP1, CNTNAP2, CNTNAP3, COG2, COL11A2, COL12A1, COL13A1, COL1A1, COL22A1, COL5A3, COL6A3, COMMD2,
COMT, COMTD1, COPA, COPG2, COPS2, COPS6, COPS7A, COPZ2, COQ4, COQ7, CORO1A, CORO6, COX19, COX5A, COX6A1, COX8C, COXFA4L2, CPAP, CPEB3, CPN2, CPNE1, CPNE3, CPNE4, CPSF1, CPT1A,
CPT1B, CPT1C, CPT2, CRABP2, CRB2, CRBN, CREB3L4, CREBL2, CRELD1, CRIPT, CRIPTO, CRKL, CRLF1, CRTC2, CRYBA2, CRYM, CSAD, CSDC2, CSF3R, CSMD2, CSNK1A1, CSRNP2, CST6, CSTB, CTCF,
CTDNEP1, CTDP1, CTDSP1, CTDSPL2, CTNNB1, CTNNBIP1, CTRC, CTSW, CTU1, CTU2, CTXN1, CUEDC2, CUL1, CUL3, CUL9, CUTA, CUX1, CX3CR1, CXCL12, CXCL2, CXXC4, CYB561D1, CYB5D1, CYB5D2, CYB5R3,
CYC1, CYGB, CYP11A1, CYP20A1, CYP27B1, CYP2F1, CYP2W1, CYTH2, DAAM1, DAB2, DACT3, DAG1, DALRD3, DAND5, DAPK3, DAZAP1, DBF4, DBN1, DBP, DCAF10, DCAF13, DCAF17, DCAF5, DCAF6, DCAF8L1,
DCAKD, DCDC1, DCP1A, DCST1, DCST2, DCTD, DCTN3, DCTN5, DCTPP1, DCXR, DDA1, DDAH2, DDB1, DDIT4, DDN, DDX18, DDX39A, DDX39B, DDX41, DDX46, DDX51, DDX55, DDX59, DECR1, DEDD,
DEFA1, DEFA1B, DEFA3, DEFB103A, DEFB103B, DEFB4A, DENND4A, DENND4B, DEPDC1B, DEPDC5, DEPTOR, DERL2, DERL3, DET1, DEXI, DGCR2, DGCR6, DGCR8, DGKZ, DHRS13, DHRS3, DHTKD1, DHX15, DHX16, DHX32,
DHX33, DHX34, DHX35, DHX37, DHX40, DHX58, DHX8, DIAPH1, DIDO1, DIRAS1, DISP2, DKK1, DLG4, DLK2, DLL1, DLL3, DLL4, DLX1, DLX2, DMPK, DMRTB1, DNAH10, DNAH8, DNAI1, DNAJB11,
DNAJB12, DNAJB2, DNAJB6, DNAJB9, DNAJC10, DNAJC11, DNAJC16, DNAJC17, DNAJC21, DNAJC24, DNAJC6, DNAJC7, DNAL1, DNASE1L2, DND1, DNLZ, DNMT3B, DOCK4, DOK2, DOK3, DPF1, DPF2, DPH1, DPH2, DPP7,
DPP8, DPYSL5, DQX1, DRC2, DRG1, DRG2, DSCC1, DSN1, DSTN, DSTYK, DTWD1, DTWD2, DTX4, DUOX1, DUOX2, DUOXA1, DUOXA2, DUS3L, DUSP1, DUSP10, DUSP11, DUSP16, DUSP23, DUSP3, DUSP4,
DUSP6, DVL2, DYNC1H1, DYNLL1, E2F2, E2F6, E4F1, EAPP, EARS2, EBF1, EBF3, EBF4, ECI1, ECT2, EDEM2, EEA1, EEF1A1, EEF1B2, EEF1G, EEF2, EEF2K, EEPD1, EFCAB11, EFCAB9, EFEMP2,
EFHC1, EFNA4, EFNA5, EFNB2, EFNB3, EFR3B, EGFLAM, EGLN2, EGR1, EGR4, EHBP1L1, EHD2, EHD3, EHD4, EID2, EID2B, EIF1AD, EIF1AX, EIF2B1, EIF2B4, EIF2B5, EIF2D, EIF2S1, EIF3D, EIF3J,
EIF4A1, EIF4A2, EIF4B, EIF4E2, EIF4EBP3, EIF4G2, EIF4G3, EIF4H, EIF5A, EIF5B, EIF6, ELAC2, ELANE, ELAVL3, ELK4, ELN, ELOF1, ELOVL2, ELOVL3, ELOVL5, ELOVL6, EMILIN1, EML2, EML6, EMP3,
ENC1, ENDOV, ENKUR, ENO2, ENOSF1, ENOX2, ENPP3, ENPP7, ENTPD2, ENTPD4, ENTPD8, EP400, EPB41L4B, EPB41L5, EPC1, EPC2, EPG5, EPHA3, EPHB4, EPHX2, EPN3, EPO, EPS8, EPS8L3, ERBB2,
ERBB3, ERCC1, ERH, ERI1, ERLIN2, ERVFRD-1, ESAM, ESCO1, ESRP2, ESYT1, ETHE1, EVI5, EVI5L, EVPL, EVX1, EXD2, EXD3, EXO1, EXOC2, EXOC7, EXOSC2, EXOSC3, EXOSC5, EXOSC6, EXOSC8,
EXT2, EXTL2, F2, F3, FADS1, FADS2, FAHD2A, FAHD2B, FAM120B, FAM131B, FAM131C, FAM133B, FAM151B, FAM162A, FAM167A, FAM171A1, FAM186A, FAM186B, FAM187B, FAM199X, FAM3C, FAM43A, FAM53B, FAM53C, FAM86B1,
FAM89B, FAM8A1, FAM90A1, FANCB, FANCG, FANCM, FANK1, FAR1, FAU, FBF1, FBXL15, FBXL16, FBXL18, FBXL19, FBXL6, FBXL8, FBXO15, FBXO2, FBXO31, FBXO34, FBXO38, FBXO42, FBXO44, FBXO48, FBXO6,
FBXO9, FBXW2, FCAR, FCGR1A, FCHO2, FCHSD2, FDPS, FEM1C, FEV, FGD6, FGF11, FGF12, FGF18, FGF9, FGFBP3, FGFR2, FGFR3, FHL3, FIBP, FIG4, FIGNL2, FILIP1L, FITM2, FKBP10, FKBP3,
FKBP4, FKBPL, FLOT2, FLT3LG, FMNL3, FMO5, FMR1, FNBP4, FNDC3B, FNDC5, FNDC8, FNTA, FOS, FOSB, FOSL1, FOSL2, FOXB1, FOXC2, FOXD1, FOXG1, FOXH1, FOXJ3, FOXL1, FOXN3, FOXP1,
FOXR1, FPGS, FRA10AC1, FRAT1, FRAT2, FRG1, FRMPD1, FRS3, FSCN1, FSCN2, FSTL3, FSTL5, FUBP1, FUZ, FXR1, FXYD3, FYCO1, FZD2, FZD8, G3BP1, G6PC2, G6PC3, GABARAP, GABBR1, GABBR2,
GABPA, GABPB2, GABRA5, GADD45B, GADD45G, GAK, GAL3ST3, GALK2, GALNT11, GALNT2, GALR3, GALT, GAMT, GANAB, GANC, GAP43, GAR1, GARNL3, GAS1, GAS2L2, GATA3, GATAD2A, GATC, GBF1, GCAT,
GCHFR, GCLC, GCLM, GDF15, GDF5, GDF7, GDPD1, GDPD3, GEMIN4, GEMIN5, GEMIN7, GEMIN8, GFER, GFOD1, GFOD2, GFPT1, GGCX, GGN, GGNBP2, GGT7, GHR, GIGYF1, GINS1, GIT1, GJB4,
GJB5, GJB7, GJC1, GJC2, GJD3, GLG1, GLI1, GLIS2, GLMN, GLO1, GLRX2, GLT1D1, GLT8D2, GLTP, GLTPD2, GLUD1, GMCL1, GMPR2, GMPS, GNA11, GNA13, GNAI1, GNAI2, GNB2, GNB3,
GNG13, GNG3, GNL1, GNPTAB, GOLGA1, GOLGA6A, GOLGA6B, GOLGA6L10, GOLGA8B, GOPC, GORASP2, GOSR1, GPAM, GPAT2, GPATCH1, GPD1, GPHRA, GPN3, GPR12, GPR137, GPR153, GPR162, GPR19, GPR20, GPR62,
GPR84, GPRIN1, GPS2, GPSM1, GPSM3, GPT2, GPX4, GRAP, GRAPL, GRB14, GRB2, GRIA3, GRID1, GRIN1, GRIN2B, GRK4, GRK5, GRM2, GSDMB, GSN, GSPT1, GSS, GSTO2, GSTP1, GSX1,
GTF2H2, GTF2H3, GTF2H4, GTF2I, GTF2IRD2, GTF3C2, GTPBP1, GTPBP2, GUCY2D, GUK1, GYS1, HAAO, HABP4, HACE1, HAGHL, HAP1, HAPLN3, HAUS5, HBP1, HCFC1R1, HCFC2, HCN1, HCN2, HCN3, HDAC3,
HDDC3, HDGF, HEATR4, HEATR5A, HEBP2, HECTD1, HERC3, HERC5, HERPUD2, HES1, HES3, HES5, HES6, HES7, HEXIM1, HEY1, HIBADH, HIC1, HINT3, HIPK3, HIVEP2, HLCS, HM13, HMGA2, HMGB2,
HMGCL, HMGN2, HMOX2, HMX2, HNF4A, HNRNPD, HNRNPF, HNRNPH1, HNRNPH3, HNRNPU, HNRNPUL2, HOMEZ, HOXC5, HOXC6, HOXC8, HP1BP3, HPCA, HPCAL1, HPD, HPS4, HRAS, HS1BP3, HS3ST2, HS6ST1, HSD11B1L,
HSD11B2, HSD17B8, HSDL2, HSF2BP, HSF4, HSP90AA1, HSP90AB1, HSPA1A, HSPA2, HSPA6, HSPB1, HSPB7, HSPD1, HSPE1, HTR5A, HTRA2, HYAL1, HYAL3, IBA57, ICAM3, ICMT, ID1, ID2, ID3, IDE,
IDH3A, IER2, IFFO1, IFI35, IFITM1, IFITM2, IFITM3, IFITM5, IFRD2, IFT20, IFT38, IFT56, IGDCC4, IGF1R, IGF2BP3, IGSF8, IHH, IK, IKZF5, IL11RA, IL13RA1, IL18R1, IL33R, IL6ST, IMPDH2,
INA, ING1, ING2, ING3, INHBA, INHBC, INHBE, INPP5J, INSIG2, INSR, INTS4, INTS5, IP6K3, IPO11, IPO13, IPO5, IPO8, IQGAP2, IQSEC3, IREB2, IRF1, IRF2BP1, IRF3, IRGQ, IRX1,
ISG20L2, ISLR2, ITFG2, ITGA10, ITGA4, ITGA6, ITGB1, ITGB7, IZUMO4, JAK3, JMJD8, JOSD1, JOSD2, JPH4, JTB, JUN, JUND, JUP, KAZALD1, KCNA7, KCNAB2, KCNB1, KCNH1, KCNH2, KCNJ1,
KCNJ14, KCNJ2, KCNK4, KCNK6, KCNN2, KCNRG, KCTD15, KCTD18, KCTD19, KCTD2, KCTD20, KCTD21, KCTD6, KCTD8, KDM1A, KDM1B, KDM2A, KDM3B, KDM4C, KDM5B, KDM6B, KDSR, KEAP1, KGD4, KHK,
KHNYN, KIAA0586, KIF11, KIF12, KIF14, KIF1B, KIF22, KIF26B, KIF27, KIF2A, KIFC1, KIFC2, KIRREL3, KLC2, KLF12, KLF6, KLF9, KLHDC2, KLHDC7B, KLHL12, KLHL15, KLHL22, KLHL28, KLHL4, KLHL7,
KLLN, KLRG2, KPNA2, KPNA3, KPTN, KRABD2, KRAS, KREMEN2, KRI1, KRTAP13-1, KRTAP5-6, KRTCAP2, L1TD1, LAG3, LAMA5, LAMP1, LAMTOR2, LAP3, LARP4, LARP7, LARS2, LAT2, LATS2, LBR, LBX1,
LBX2, LCTL, LDB1, LDB2, LDHA, LDHC, LEFTY1, LEMD2, LETM2, LETMD1, LGALS1, LHB, LHFPL5, LIG4, LILRA6, LILRB3, LIMA1, LIMS1, LIN28A, LIN54, LIN7B, LIN9, LIX1L, LLGL2, LMAN2,
LMBRD2, LMNA, LMNB2, LMO1, LMX1B, LOC728392, LONRF1, LOXL1, LPCAT3, LPIN2, LPIN3, LPXN, LRBA, LRFN3, LRFN5, LRP12, LRP3, LRP4, LRP6, LRRC1, LRRC2, LRRC23, LRRC25, LRRC26, LRRC28,
LRRC37A3, LRRC37B, LRRC45, LRRC4B, LRRC56, LRRC71, LRRC8A, LRRC8E, LRRN4CL, LRWD1, LSG1, LSM11, LSM12, LSM2, LSM7, LSR, LST1, LTA, LTA4H, LTB, LTBP2, LTBP3, LTBP4, LTBR, LTC4S,
LUC7L2, LY6G6C, LYPLA1, LYSMD3, MACROD1, MAD2L1BP, MADCAM1, MAF1, MAFB, MAFF, MAFK, MAK16, MAMDC4, MAML2, MAML3, MAN1B1, MANF, MAP1A, MAP1B, MAP1LC3B, MAP2K1, MAP2K3, MAP2K7, MAP3K4, MAP4K5,
MAP6D1, MAP7, MAP7D1, MAPK14, MAPK8IP1, MAPK8IP3, MAPKAPK3, MAPKBP1, MAPT, MARCKS, MARVELD3, MASP2, MAST1, MAT2B, MATN2, MAX, MAZ, MBOAT7, MBTPS1, MCCD1, MCEE, MCM4, MCM7, MCOLN1, MDC1,
MDK, MDM2, MDN1, MDP1, MECR, MED12L, MED13, MED15, MED21, MED23, MED25, MED31, MED4, MEGF6, MEGF8, MEIS1, MEIS2, MEOX1, MEPCE, MESP1, MEST, METAP1, METAP1D, METAP2, METRN,
METTL1, METTL16, METTL17, METTL18, METTL2B, METTL3, METTL5, METTL8, MFGE8, MFRP, MFSD8, MGAM, MGAT2, MGAT4B, MGAT5B, MGRN1, MICALL2, MIDN, MIER1, MIF4GD, MIP, MIPEP, MIS12, MKNK2, MKRN1,
MKRN2, MLF2, MLKL, MLLT11, MLN, MLST8, MLXIPL, MMACHC, MMP14, MMP15, MMP16, MMP17, MMP23B, MMP24, MMP25, MMRN2, MND1, MNT, MOGAT3, MORF4L1, MORN1, MORN3, MOSPD2, MPDU1, MPHOSPH10,
MPHOSPH6, MPZ, MRAP, MRFAP1, MRPL11, MRPL18, MRPL22, MRPL23, MRPL24, MRPL34, MRPL39, MRPL44, MRPL45, MRPL49, MRPL52, MRPL55, MRPS10, MRPS15, MRPS2, MRPS22, MRPS23, MRPS31, MS4A10, MS4A15, MSC

Study: PMID:21924763
